microRNA set: DNA methylation on adenine (GO:0032775)
Species: Homo sapiens
Database: miEAA, GO Annotations indirect mature

microRNAs (14):
- hsa-miR-183-3p
- hsa-miR-197-3p
- hsa-miR-20b-3p
- hsa-miR-26b-5p
- hsa-miR-3120-5p
- hsa-miR-3929
- hsa-miR-4421
- hsa-miR-4427
- hsa-miR-4478
- hsa-miR-4680-3p
- hsa-miR-5187-3p
- hsa-miR-5699-3p
- hsa-miR-6748-3p
- hsa-miR-99a-5p
